# OPTIC ATROPHY

Organism: Homo sapiens
Source: Enrichr library ClinVar 2025
Set type: genes associated with a disease
Resource: https://www.ncbi.nlm.nih.gov/clinvar/

Genes (78):
- CACNA1F (calcium voltage-gated channel subunit alpha1 F)
- AFG3L2 (AFG3 like matrix AAA peptidase subunit 2)
- GRM6 (glutamate metabotropic receptor 6)
- SSBP1 (single stranded DNA binding protein 1)
- RDH12 (retinol dehydrogenase 12)
- TUBGCP6 (tubulin gamma complex component 6)
- NPHP3 (nephrocystin 3)
- ZNF260 (zinc finger protein 260)
- FBLN5 (fibulin 5)
- SLC25A46 (solute carrier family 25 member 46)
- POC5 (POC5 centriolar protein)
- WDPCP (WD repeat containing planar cell polarity effector)
- COL9A1 (collagen type IX alpha 1 chain)
- ACO2 (aconitase 2)
- MECR (mitochondrial trans-2-enoyl-CoA reductase)
- ABCC6 (ATP binding cassette subfamily C member 6)
- DNM1L (dynamin 1L)
- WHRN (whirlin)
- ROM1 (retinal outer segment membrane protein 1)
- CACNA2D4 (calcium voltage-gated channel auxiliary subunit alpha2delta 4)
- DNAJC30 (DnaJ heat shock protein family (Hsp40) member C30)
- ADGRA3 (adhesion G protein-coupled receptor A3)
- LAMA1 (laminin subunit alpha 1)
- SCLT1 (sodium channel and clathrin linker 1)
- DYNC2H1 (dynein cytoplasmic 2 heavy chain 1)
- IFT172 (intraflagellar transport 172)
- TRPM1 (transient receptor potential cation channel subfamily M member 1)
- SAMD11 (sterile alpha motif domain containing 11)
- ABCA4 (ATP binding cassette subfamily A member 4)
- GUCY2D (guanylate cyclase 2D, retinal)
- MERTK (MER proto-oncogene, tyrosine kinase)
- TUBGCP4 (tubulin gamma complex component 4)
- BBS9 (Bardet-Biedl syndrome 9)
- PEX26 (peroxisomal biogenesis factor 26)
- BBS7 (Bardet-Biedl syndrome 7)
- MKS1 (MKS transition zone complex subunit 1)
- PCDH15 (protocadherin related 15)
- CDH23 (cadherin related 23)
- NBAS (NBAS subunit of NRZ tethering complex)
- KIAA1549 (KIAA1549)
- EFEMP1 (EGF-like fibulin extracellular matrix protein 1)
- LRP5 (LDL receptor related protein 5)
- WFS1 (wolframin ER transmembrane glycoprotein)
- AHI1 (Abelson helper integration site 1)
- RP1L1 (RP1 like 1)
- RB1 (RB transcriptional corepressor 1)
- RAB28 (RAB28, member RAS oncogene family)
- SPG7 (SPG7 matrix AAA peptidase subunit, paraplegin)
- ZNF423 (zinc finger protein 423)
- CEP250 (centrosomal protein 250)
- CEP290 (centrosomal protein 290)
- NPHP4 (nephrocystin 4)
- ARL6 (ARF like GTPase 6)
- MED12 (mediator complex subunit 12)
- CEP78 (centrosomal protein 78)
- YARS2 (tyrosyl-tRNA synthetase 2)
- PCARE (photoreceptor cilium actin regulator)
- PROS1 (protein S)
- IDH3B (isocitrate dehydrogenase (NAD(+)) 3 non-catalytic subunit beta)
- CNGB3 (cyclic nucleotide gated channel subunit beta 3)
- KCNV2 (potassium voltage-gated channel modifier subfamily V member 2)
- CNGA3 (cyclic nucleotide gated channel subunit alpha 3)
- YME1L1 (YME1 like 1 ATPase)
- NR2E3 (nuclear receptor subfamily 2 group E member 3)
- CLRN1 (clarin 1)
- CNGB1 (cyclic nucleotide gated channel subunit beta 1)
- LRIT3 (leucine rich repeat, Ig-like and transmembrane domains 3)
- COL2A1 (collagen type II alpha 1 chain)
- OPA3 (outer mitochondrial membrane lipid metabolism regulator OPA3)
- IFT140 (intraflagellar transport 140)
- SPATA7 (spermatogenesis associated 7)
- SEMA6B (semaphorin 6B)
- GPR179 (G protein-coupled receptor 179)
- ALMS1 (ALMS1 centrosome and basal body associated protein)
- MAPRE2 (microtubule associated protein RP/EB family member 2)
- RTN4IP1 (reticulon 4 interacting protein 1)
- RPGRIP1L (RPGRIP1 like)
- TRNT1 (tRNA nucleotidyl transferase 1)
